Disease: fundus albipunctatus
Species: Rattus norvegicus
Database: Alliance of Genome Resources disease annotations
Description: A fundus dystrophy that is characterized by discrete uniform white dots over the entire fundus with greatest density in the midperiphery and no macular involvement.
Identifier: DOID:11105
Synonyms: pigmentary retinal dystrophy; RDH5-RELATED DISORDERS
Parent terms: is a retinal disease; is a fundus dystrophy
Evidence codes: IEA electronic annotation

Associated genes (5):
- Mfrp (membrane frizzled-related protein): implicated via orthology, IEA based on Mfrp (Mmu)
- Prph2 (peripherin 2): implicated via orthology, IEA based on PRPH2 (Hsa)
- Rdh5 (retinol dehydrogenase 5): implicated via orthology, IEA based on RDH5 (Hsa)
- Rho (rhodopsin): implicated via orthology, IEA based on RHO (Hsa)
- Rlbp1 (retinaldehyde binding protein 1): implicated via orthology, IEA based on RLBP1 (Hsa), rlbp1a (Dre)
